Organism: Homo sapiens
Source: Harmonizome dataset ESCAPE Omics Signatures of Genes and Proteins for Stem Cells
Set type: PubMedID
Association: gene-PubMedID associations by PubMedID of publication reporting gene signature
Measurement: association by data aggregation

Positive association (600):
SVIL, AGFG1, SFRP1, AFF1, SLC6A1, IFITM2, SRBD1, JDP2, FAHD1, CRYZL1, IRF2BPL, KDELR3, WDR45, NUP54, KAT6B, PDXK, CBX6, INHBB, RELB, ALPK3, MXI1, PDXP, RUVBL2, KDM3B, ZMAT4,
PIERCE2, HBEGF, LRRC27, TCF15, DIDO1, TTC39B, CD1D, MTRES1, RANBP17, PFKP, CCS, GEMIN8, SMC5, ARL15, NFAT5, BCKDHA, RPAP2, RDM1, KANK2, TYRO3, ETFBKMT, SI, GJB5, ZMYM3, SFXN2,
ITGA9, ZNF296, GSTM1, RNF39, RAD21, ANAPC5, N4BP3, ACAA2, POLA1, MSC, LAMC1, PPM1M, KNDC1, CDKL2, B3GALNT1, TCEANC, MITF, KYAT3, DSTYK, FARS2, ERCC8, BDH2, G3BP2, PEX13, TIGAR,
ESRRB, JAM2, RNF135, UBE2M, CREBZF, SHMT2, CDC37L1, IFFO2, RCOR1, PANK1, NR0B1, ACCSL, B3GNT2, DPPA3, MKRN1, ZBTB43, GCAT, EMP1, NTN1, ETS2, ZP3, MAP10, PHF21A, PSPH, BRCA1,
ARMC8, GRTP1, PGS1, CACNA1A, COX7A1, TXLNG, MTSS1, TDRP, ZNF740, NFKBIA, SH3GL2, GAS2, TGIF1, SLC25A36, YJU2B, VEGFA, LAPTM5, RAB27A, MMP11, SLC11A1, CSRP2, TRIB3, TOR3A, SEC14L1, SMYD3,
PEAK1, ADHFE1, ABTB3, TUBA4A, MAPT, CDC5L, ETV4, TBC1D13, PHF10, F3, NUPR1, ERO1A, ENAH, TUBB2B, APLP1, SCARB2, LITAF, RMDN2, FRMD4A, TEKT1, HPDL, LY6G6E, ARVCF, TIPARP, CEACAM1,
SIN3A, NIBAN1, SLC25A39, DCAF7, RFX2, UBXN11, MTRF1L, IFT57, FERMT2, STAM, C1orf54, PML, CXXC5, EEFSEC, RPRD2, PRX, IFT52, MAPDA, GADD45B, TWF1, SLC41A1, LIX1L, ERF, HMCES, RND1,
DACT1, DNAJC4, LMAN1, SHMT1, MYO1F, VMAC, CSAD, ZNF704, THTPA, BCL2L11, LDB1, CRABP1, KDM6B, CHPT1, ACTN3, CDS2, PEX11A, PIGA, SGK2, MMUT, LAMTOR2, OAS1, UCP2, WIPI2, SMPD2,
ITPKA, RREB1, CEP68, EIF4E2, TMEM64, GABBR1, NCAM1, WDR33, KIT, MPST, TMEM38B, LONRF1, SIPA1L1, SULT6B1, MTCL1, RMND5B, PCK2, PRR13, TJP3, GYS1, PTPRK, KLF2, SPG21, DDIT3, MTERF2,
KMT2C, RTN4, RBFA, UBALD2, SLC12A7, NUP62, C6orf136, NUB1, NOC2L, BCAT2, DLC1, BLVRA, POLDIP2, PYCR1, WFDC2, TULP2, PDHA1, MEX3A, KLF4, MLX, SH3BP1, CMTM7, NCOA1, SCN3A, NEK6,
ARHGAP30, CDYL2, NARS1, DET1, FOXRED1, POLR1H, MAPK13, ZBTB7A, GABARAPL2, WDR76, RBPJ, TST, NEIL1, TMEM216, FBXO28, SLC47A1, PNKD, WDR31, HTRA1, LCK, BCDIN3D, CISD3, OOEP, XPC, MYO1B,
SLC45A4, OPTN, SLC7A1, MCM5, LDHC, ORC1, INTU, SNX6, ENC1, REST, MAVS, HOPX, EPHA4, MSANTD3, TRIM8, WDR47, MTA3, SNRNP48, KLF3, CIART, CALCOCO2, CA8, SPRY4, THNSL1, SULT4A1,
INTS7, CHCHD10, COBL, DCBLD1, TMEM81, FAM110B, MED13L, EIF5, RASGRP2, MCF2, MRPL14, SLC7A5, ZNF655, KDM4A, CKAP4, ALDH2, WDFY1, BOLA1, MCM10, TBC1D10B, MCRIP2, MRPL15, H1-0, SLC29A3, BMP4,
ZIC2, SEPTIN9, NR4A1, NQO1, TICRR, QPRT, ABCA7, ALKBH2, ZBTB44, BAZ2A, CBFA2T2, MKS1, NOTCH4, ACY1, XPO4, PDCD7, ECH1, SMARCAD1, TLE5, NANOG, SLC17A9, CBR4, LGALS3, GNA13, DHX40,
STAM2, ANKRD24, FGF4, HIBADH, PCSK6, PECR, FBXO39, RBBP5, MED19, ASNS, SPATS1, GJB3, PRDM1, GNA14, ARHGEF2, PIGL, MAP3K10, LRRC31, PLEKHA8, SUN1, ARIH1, MINDY1, SYT9, SIGIRR, KLF5,
BCAT1, FBXL17, SYNGR1, PEX11B, PRDM14, TEX9, ANAPC10, MYH14, TNFSF13, CAMTA1, ETF1, HCFC2, GPR160, PURA, NTPCR, EN2, CCNT2, NCOA3, GOLPH3L, ZNF654, ATG12, KCMF1, F2R, RPS6KA5, SLC20A1,
RABIF, VWF, ANP32A, TFCP2L1, ITGA6, GPT2, FCGR2B, USP9X, RPAP1, TCL1A, GLI2, BLOC1S4, MIB2, C9orf152, SLC6A8, MAST3, SLC29A1, ZNF428, MYL11, HINFP, APOC1, KLK1, CCHCR1, KDM5B, NHLRC2,
TFAP2C, SNRPA1, ZFP57, ITPK1, CHRNA9, GSTM3, DACT2, SHE, HES1, ZFP82, TFRC, HAPSTR1, SLC66A2, IPMK, CGGBP1, TBX3, SAAL1, TNFSF12-TNFSF13, PDHB, NFATC2IP, DNAAF4, ACAP1, TRIP4, CYRIA, LRP11,
HUS1, TRPS1, HIBCH, FHOD3, MAP7, HAX1, CORO1C, RIC8B, SLK, RAB29, ZFP64, UQCRQ, EIF2S2, GRAMD1A, B4GALNT4, CRYBG2, CITED2, PRXL2B, RNF31, ANKRD35, ATP1B1, TMEM39A, ABCA1, PLPP1, CRELD1,
HUNK, TET2, GSTA3, TIMCC, SENP3, PLPP3, MYB, SOCS2, NTAN1, FANCD2OS, ERAS, MRAS, MDFI, SUV39H1, ARL4D, SOD2, CSNK1E, RNF17, ADAP1, LNX1, KLF15, XRCC5, FGD1, SETD1B, SLC1A5,
LY75, NCOR1, PIGY, GIPC1, BABAM2, SIK1, SNAP29, RFXANK, AGTRAP, SETX, LRRIQ4, NF2, EPB41L4A, SOX15, KBTBD11, SLC37A1, FKBP5, PCYT1B, ATF4, TNRC6C, TAF5, PER1, CDK5RAP1, ADAT2, EPHX2,
OTUB2, SLC25A33, SLC39A8, RWDD2A, YARS1, DDX10, AGO2, SARS1, MOB3C, RAMP3, ZNF217, SPINT1, DEDD2, PCSK1N, GPR107, LIFR, HEBP1, TTPA, SERTAD3, AHCYL2, NFKB1, STAT6, RAD54B, USP48, SENP8,
COQ5, TAF13, RBM4B, GJC1, SALL1, PLA2G10, OXR1, SSX2IP, PORCN, EXOSC4, TEX14, GAP43, XPO5, MKRN3, LRRC34, ILDR1, MYC, FZD5, FAM78A, NDFIP1, CMTM6, SWAP70, STMN3, RNF125, MICAL1,
SPAST, SUOX, CCND3, CFAP100, LACTB2, QKI, MYBL2, URI1, ELOVL7, BCL3, ARIH2, USP3, CARS1, RBL1, LAP3, ACP6, PARD6A, KPNA1, CADM4, MGA, WDR5, TET1, ADAM23, PTGFRN, SMTNL2

Negative association (435):
ABCB1, ABHD4, ABRACL, ACSL5, ACTA2, ACVR2A, ADAMTS1, ADCY7, ADRB2, ADRB3, AFF3, ALDH1L1, ALDH5A1, AMFR, AMOT, AMOTL1, ANK2, ANTXR1, AP1S3, APAF1, APOBEC2, APOL2, APP, ARFGEF3, ARG2,
ARHGAP28, ARHGDIB, ARHGEF16, ARHGEF28, ARL6IP5, ARRDC3, ASB13, ASPH, ATP10A, BAG2, BBS7, BCL11A, BLTP1, BMAL2, BMERB1, BMI1, BTG2, BZW1, C2orf80, CACNB3, CALD1, CAMK2A, CANX, CARHSP1, CASQ2,
CAV2, CCDC40, CCDC71L, CCN1, CCN2, CCNG1, CCT4, CD109, CD151, CD80, CDH10, CDH2, CDKN2A, CDKN2B, CDKN3, CDO1, CEP170B, CFAP263, CGREF1, CGRRF1, CHD7, CLCN4, CLTB, CLU, CNKSR3,
COCH, COL4A1, COMMD3, CPEB2, CPLANE1, CPNE8, CPT1C, CPXM1, CRIP2, CRLF1, CSRP1, CTHRC1, CXCL16, CYP20A1, CYSLTR1, DAB1, DAB2, DCXR, DDAH1, DDIT4L, DDR1, DEPDC1, DFFB, DLL3, DNAJA1,
DOCK4, DOK2, DPYSL2, DPYSL3, DSP, DST, DUSP22, EBAG9, EDA2R, ELF1, ELOVL4, EMB, ENDOD1, ENPP3, ENTPD6, ENY2, ERBIN, ERCC4, ERCC5, ETS1, EVL, EVPL, FABP5, FAM217B, FARP1,
FBXW4, FGD4, FGF13, FGF18, FGFBP1, FGFR2, FLRT3, FOLR1, FOSL1, FOXA1, FOXA2, FOXH1, FUNDC1, FZD1, FZD10, GAS1, GAS2L3, GATM, GCA, GJA1, GLI3, GLRX2, GMPS, GNAI1, GNG10,
GPSM1, GPX3, GRIP1, GSTO1, GULP1, H4C9, HACD2, HDGFL3, HEBP2, HES6, HMGN3, HNRNPDL, HS6ST2, HSDL2, ID2, ID3, IDNK, IGF2BP3, IL17B, ILK, ITGAV, ITGB1, ITM2A, JAG1, JAG2,
JUN, KCNK6, KCTD12, KHDRBS1, KIF21A, KLHL13, KLHL26, KTN1, LAMC2, LATS2, LEF1, LIPH, LONRF3, LPP, LRP2, LRRFIP1, LRRK2, LTBP1, LYSMD2, LZTS2, MAN1A2, MAN2B1, MAPRE2, MARCKS, MARVELD2,
MBD2, MBNL1, MBNL2, MDK, MDM2, MED12L, MEST, MET, MFHAS1, MLANA, MLF1, MMP14, MMP2, MMRN2, MOXD1, MPDZ, MPZL1, MS4A10, MXD4, MYEF2, MYO1D, NBEA, NDN, NELFA, NEUROD1,
NEXN, NHSL1, NKX2-8, NME3, NNT, NODAL, NOTCH2, NOTCH3, NOVA1, NOX4, NR3C1, NRARP, NRK, NSMAF, NT5C, NUDT11, NUDT18, NXN, P2RX7, PATJ, PCDH8, PDE1B, PDE7A, PDLIM2, PDLIM3,
PDLIM7, PDPN, PDRG1, PERP, PFN2, PHC2, PHF20L1, PHLDA3, PHLDB1, PIK3CA, PIK3R1, PIK3R3, PLA2G4A, PLAGL1, PLAUR, PLCXD1, PLEK2, PLK2, PLOD2, PLXDC2, PMAIP1, PNPLA7, PODXL, PPM1H, PPP1R13L,
PPP1R36, PPP1R9A, PRDX2, PRKAR2B, PRKD2, PRMT2, PROS1, PRPS2, PRR11, PRTG, PSTPIP1, PTBP2, PTCH1, PTGR3, PTK7, PTP4A3, PTPN14, PTPRG, PTS, PUM3, QSER1, RAB17, RAB23, RAB30, RAB31,
RAB34, RABGAP1L, RAET1E, RAP2B, RASL11A, RBM34, RBP7, RECK, REPIN1, RGS14, RIPK4, RNASE4, RND3, RNPEPL1, ROR1, RPL13, RPRM, RRAGD, RTN1, RYR3, S100A10, SALL2, SAMD9L, SBSN, SCAMP1,
SCAP, SCO2, SCT, SDC4, SELENOP, SELENOS, SEPTIN3, SEPTIN8, SERF1A, SERINC3, SERPINE2, SERPINH1, SETD7, SFI1, SFRP2, SGCB, SGCE, SGPP1, SH3BGRL, SH3BGRL2, SH3GLB1, SH3GLB2, SH3KBP1, SH3YL1, SKIL,
SLC25A31, SLC27A2, SLC29A4, SLC30A4, SLC33A1, SLC34A3, SLC35D1, SLC38A2, SLC40A1, SLC43A1, SLC4A11, SLC66A3, SLC7A7, SMARCA1, SMTNL1, SMYD2, SNCA, SORD, SOX11, SOX3, SPESP1, SPIN2A, SPSB4, SSBP3, SSH2,
STAG2, STAU2, STEAP2, STOX2, STX3, STXBP6, SURF4, SYCE1, SYT11, TAF7L, TAOK3, TAX1BP3, TBC1D8, TEK, TES, TEX15, TFPI, TGFBR1, THBS3, THEM5, TM6SF1, TMC7, TMED3, TMEM42, TMEM47,
TMEM98, TMTC3, TNFRSF19, TNRC6A, TOP2B, TP53INP1, TPD52L1, TRAFD1, TRH, TRIB2, TRIM47, TRIO, TRPC1, TSPAN6, TSPAN7, TTC21B, TTN, TUB, TULP4, UBC, USP27X, VGLL3, VIM, VPS53, VWCE,
WNT9A, WWC2, YAF2, YIPF6, YLPM1, ZDHHC2, ZMYND11, ZNF365, ZNF560, ZNF711

Set: mRNA_RAD21_21589869
Study: PMID:21589869
